microRNA set: positive regulation of transcription from RNA polymerase II promoter in response to stress (GO:0036003)
Species: Mus musculus
Database: miEAA, GO Annotations indirect mature

microRNAs (5):
- mmu-miR-138-5p
- mmu-miR-17-5p
- mmu-miR-181a-5p
- mmu-miR-30e-5p
- mmu-miR-93-5p
